GO term: dolichyldiphosphatase activity
Species: Bos taurus
Database: Gene Ontology annotations
Description: Catalysis of the reaction: a di-trans,poly-cis-dolichyl diphosphate + H2O = a di-trans,poly-cis-dolichyl phosphate + phosphate + H+.
Identifier: GO:0047874
Parent terms: is a polyprenyl diphosphate phosphatase activity
Aspect: molecular function
Evidence codes: IBA biological aspect of ancestor; IEA electronic annotation

Genes annotated directly (1):
- DOLPP1 (dolichyldiphosphatase 1): enables, IEA; IBA
